Organism: Caenorhabditis elegans
Source: WormBase anatomy annotations

Genes expressed here (3):
- bar-1 (Beta-catenin/armadillo-related protein 1): WBPaper00045644
- lin-17 (Frizzled-4): WBPaper00002543; WBPaper00045644
- mab-5 (Homeobox protein mab-5): WBPaper00001798

Structure: P10.pp
post-embryonic cell of pedigree P10.pp
Identifier: WBbt:0007221
Parent terms: is a post-embryonic cell
